Organism: Xenopus tropicalis
Source: Gene Ontology annotations
Aspect: biological process
Evidence codes: IBA biological aspect of ancestor; IEA electronic annotation; ISS sequence or structural similarity

Genes annotated directly (6):
- insm1 (insulinoma associated 1): acts upstream of or within, ISS
- LOC100486032 (motor neuron and pancreas homeobox protein 1-like): involved in, IBA
- mnx1 (motor neuron and pancreas homeobox 1): involved in, IBA
- pdx1 (pancreatic and duodenal homeobox 1): acts upstream of or within, IEA
- rfx3 (regulatory factor X3): acts upstream of or within, ISS
- rfx6 (regulatory factor X6): acts upstream of or within, IEA | involved in, IBA

Further genes annotated to more specific terms (2):
pax6l, pax6

GO term: endocrine pancreas development
The process whose specific outcome is the progression of the endocrine pancreas over time, from its formation to the mature structure. The endocrine pancreas is made up of islet cells that produce insulin, glucagon and somatostatin.
Identifier: GO:0031018
Parent terms: is a animal gross anatomical part developmental process; part of pancreas development; part of endocrine system development
Child terms with annotated genes: type B pancreatic cell differentiation (4); pancreatic A cell differentiation (2)
